Organism: Mus musculus (genes given as human orthologs)
Source: Harmonizome dataset Allen Brain Atlas Adult Mouse Brain Tissue Gene Expression Profiles
Set type: tissue
Association: gene-tissue associations by differential expression of gene across tissues
Measurement: gene expression by in situ hybridization

High expression (507):
PNCK, SLC25A43, CCDC42, CPA3, IFT56, TRHR, PEX5, SPEM1, PIGM, PCDHA4, SCN5A, AP5M1, RAB2A, BRINP3, TFR2, HENMT1, ARHGEF16, ALDH3B1, NPY2R, FOXO1, BCLAF1, IL2RG, TMEM116, ZBTB7C, ADGRE5,
PCDH18, ADGRL3, TAF5L, GNAZ, DEUP1, ADCY6, SLC18A1, RAB11B, ODAPH, ZBTB34, SLC52A2, PLD3, SLC31A2, MBOAT7, MSTN, COPS8, PDXP, POMGNT2, ZSWIM1, TMEM128, CFAP119, NUP160, CD163, TMEM215, CUL1,
TRNT1, PRR15L, GABRB1, TOX3, AP3D1, VRK2, HNF1B, LRRC25, TRIQK, PIAS4, TERT, HINFP, TMIE, DBR1, NR2F1, CSE1L, RPL21, FLOT1, LPIN3, ZNF524, C11orf65, EGLN2, IL17D, FLI1, HP1BP3,
SDK1, WDR19, IL25, MRPL27, SLC13A5, PEX2, PBLD, KPRP, TRIM26, MRGPRX2, GLRA3, LY6H, SGCE, INHA, MAP3K12, SPINT1, AURKC, ROR2, NCAM2, ZGPAT, MRPL52, AK2, ALKBH2, VPS16, MAEL,
DHCR7, PRSS21, AMIGO3, RIOK3, DSG1, INO80, PRR12, SLC34A2, NR2E1, MET, ACVR2A, ANKRD27, LILRA5, UNC5D, HNRNPDL, MALT1, DKK1, ANKMY2, SFSWAP, SEPTIN6, TADA1, TERF2IP, TIFAB, CDH16, LGALS12,
WNT5A, TECTA, ESYT3, ADAMTS13, RGCC, RUNX1T1, CUZD1, PLAGL1, ADCY4, CHL1, CCDC137, NRXN1, AURKB, TMEM9, TEKT3, PIWIL1, RNF217, CCIN, PRKACB, ETS2, SLC30A8, NLGN2, RAG1, PCDH19, N4BP2,
OTOP3, PSME1, RAD54B, XPO7, DBN1, CASR, PNLIP, TMEM82, CDH4, PDE6A, ARF1, ATP2B4, SVOPL, MBTD1, ZNF507, KLK5, ALX3, EXOSC5, SLC35F5, REEP3, GSDMA, ALDH6A1, EEFSEC, VEGFC, CDKN2C,
B4GALT2, PGLYRP3, CCDC159, PLXNC1, RGL1, KIAA0825, MYH4, FBXO16, SACK1F, LIME1, RUNX3, ILKAP, CDRT4, ERMAP, ZWINT, EIF4ENIF1, CHST1, NPAS4, HES5, NMI, CYB5B, SMPD4, TOMM6, PPP1R3G, BOLL,
GET4, PAK3, GSTZ1, TMEM179, UCN3, ARPC5L, LYPD5, DLG5, PLEKHA1, TRMT6, ERLEC1, COL25A1, ESR2, SMOC1, ERBB4, FEM1B, TMC4, CETN2, SLC34A3, ZNF502, SMC5, TFAP2A, LRBA, RCL1, FGA,
CRIM1, POGLUT2, FOXJ3, COMMD5, SLC43A1, ARID4A, PISD, TRIB2, PEA15, GDF6, CARM1, FAM241B, SLX9, MEAF6, POLR2B, RAB27A, CAMK2D, HSPA1L, RAD54L, MCOLN2, LYZL6, GRIA1, RBM41, OCLN, ZNF14,
VPS54, RSPO3, PGBDF, PLEC, WFIKKN2, PAOX, CSPG4, VPS51, NLE1, GFOD2, NEO1, NUDT7, ALDH18A1, TMEM39B, SLCO2B1, GPRC6A, CABIN1, CTCF, NT5C3B, KDM4B, ACOT8, CCKAR, BDH2, ANAPC13, SLPI,
SSR3, SLC44A4, NRAP, CELF3, CBLC, ILF2, PNMT, CDH13, CNFN, DPAGT1, DLG4, WTIP, NLRP4, TLX1, STAC2, DDX24, CCL24, PDCD4, CD2AP, MFNG, ASIC3, ALOX5, ERH, ADGRB3, GNPAT,
HOXB1, HARBI1, ARHGAP1, CASZ1, MC4R, SCLY, GRIK1, SPATA32, ZSCAN21, DHX30, PNLIPRP2, SPINK1, ANKRD42, PWWP3B, MECP2, CCDC122, NUP43, FGR, AKAP3, GALNT16, PICK1, SMAGP, SYT5, METAP2, PDSS1,
SLC22A12, KLK12, ASTN1, LYPD1, PDS5B, YEATS2, KANSL1, CCDC25, GRHL1, NLRP2, CSMD3, XPNPEP2, OPN1LW, GPS2, PSMB5, CHMP4C, BEX1, KLHL5, EIF4G1, IL17A, THBS3, RNPEPL1, SLC2A9, SLC22A24, KAT7,
OMA1, PPP1R18, IFI35, EXOC7, FGF2, GNGT2, SPICE1, NUP35, MYBPC3, KCNK10, SYN2, IRX1, IRF5, TMEM64, SYPL2, LCMT1, ERLIN1, NME4, PABPN1L, PRKG1, EIF2AK4, PROC, LENEP, IL38, DRAXIN,
PRRC2B, SUN5, ARSI, MACIR, C3orf38, RASAL1, CCDC93, GALNT11, LRRC18, GABBR1, ATP12A, DHRS4, RFC5, PTPRN, TUSC1, UBL4A, SLC16A14, FNDC3B, NANP, THRA, MOV10, NECAB2, C3orf52, DNER, ADGRG4,
F2RL1, YIPF4, CHIC2, CLTRN, S100G, RPS15, CEP63, EIF4EBP2, RNF2, OR14J1, DMRTB1, MEST, EIF2B2, NME3, ECEL1, TNFAIP6, SSBP2, UCP2, ANKRD34A, VIL1, SGK2, ULBP1, TCEAL9, MAP3K6, PIP5K1B,
C11orf58, LCK, PDE6H, L2HGDH, CRISP2, PAH, MYLK3, TMA16, GPT2, HYAL3, RNF167, SLC23A1, PSMD10, SOAT2, PCK1, CAV3, EYA2, NSUN2, RPS19, SESN3, TP53INP1, ZNF638, KCTD19, CLDN10, NOL4L,
ANKZF1, MELTF, TSGA10IP, STAMBP, TLCD3A, CTDSPL2, MARVELD2, FBXO10, TMEM273, RPRM, AVEN, GMDS, CCDC177, FHIP1A, C19orf81, N4BP1, CBX5, IFT27, RYBP, LCN2, KAT2A, MATK, SIX1, MMP10, AKAP11,
HMCN1, MRM2, CD209, EFNB1, IRF7, NEGR1, PSAP, FCSK, SLC22A13, PTBP3, RSL24D1, ZNF558, APLP1, PCGF6, OTUD6A, NAA16, TAPBPL, BCL9L, DICER1, CMBL, GPN2, RNF183, ARTN, KRT27, PLAG1,
TNFAIP3, ARL13B, SNRNP27, CDA, LMO7, RFX3, C19orf67

Low expression (670):
OSBPL1A, LOC728637, RTN4IP1, CCDC18, LSG1, NDUFC1, ODAM, WFIKKN1, C5orf63, CLEC5A, PHF7, CCL3L3, CTRC, MAP3K8, CXCL3, UMODL1, MXD1, KAT5, SPTSSB, ZFP30, UFSP2, ANO10, KBTBD12, RALB, STIP1,
TNFRSF10A, ERC1, KNOP1, GASK1B, PNLIPRP1, ZNF519, ASTE1, MRPL47, BCAR1, BEST1, MYRFL, P2RY1, DPT, CLDN17, MIA3, CD3G, PFN1, ZDHHC16, CHST4, ASB5, RIPK2, THNSL2, BACH2, NDUFAF8, MARCHF11,
C8orf76, CFAP74, ATAD5, HECW2, RUVBL2, SPX, LARP4, DDX19A, CLVS1, FAM185A, GP9, METTL5, ASB10, SYTL2, TSPAN11, FTH1, SGO2, NIPAL1, MRPL34, MIPOL1, GPR180, AQP9, DSTN, ACSS2, ZNF266,
LETM2, WNT6, LDLRAD4, DHX35, GBF1, ABCB9, CD109, ATP6V1H, SLC20A1, LOC102723899, GPR179, PAQR8, GATAD2A, CD207, RHOA, STK38L, KNSTRN, CFAP97, KCP, DAO, EHMT1, NDUFAF5, SNRNP35, OSGIN2, TONSL,
FASTKD2, MED18, BRD9, LYPD4, DAXX, OGFOD2, IL15RA, TBC1D8B, ITGB1BP1, PDE12, NRBP1, PIKFYVE, MSH5, FNIP2, SLC61A1, WNT8B, PARPBP, DDIT3, FAM78B, OR2B11, PCDHAC1, SLC2A8, TBCD, CPM, TBX3,
FRY, ATRX, LRIF1, SH2D1A, INTS12, IARS2, MS4A3, CDAN1, G6PD, DHDDS, BACE1, MYB, MVB12A, FOXN4, TRIM72, TSGA10, PDE8A, CHTF18, TMEM266, JRKL, C16orf78, PHYKPL, ZBTB40, FBXO24, NAALADL1,
MBD2, ABCB8, FUT4, MSL1, MAP4K4, ARL14EP, CRYGS, YES1, LIPF, TVP23A, SLC6A2, CARMIL1, MTRFR, BLOC1S5, FN3K, FAM221B, MUL1, TMEM126B, SLC36A1, VPS36, SDCBP, CHRDL1, OCIAD1, REG3A, GRM6,
MAPKAPK3, CNTNAP1, STOX1, PJVK, CST8, KCNRG, LIG4, LOC100506944, ZFP1, C1QL4, COX7B, UTP3, ABCD2, SRD5A3, ZBED3, PSEN2, C9orf72, XCR1, UROD, GREM1, MSH6, TRIM6-TRIM34, TMEM132C, DYTN, SOWAHB,
BIN3, PPTC7, UBE2D1, NDUFAF2, NXT2, FAM170A, USP18, PHLPP1, FBXL17, TP53I13, DOK1, KDM5D, SEMA7A, GYS1, PAQR5, B3GAT3, DNMT3A, SNN, LYPLA1, AMN, ZNF182, ASPNAT, LLGL1, ERVFRD-1, RAB39B,
SUCLG1, RNF103, UBASH3A, PSMB9, SHCBP1, EXOC6B, SNPH, TIMD4, ANKK1, HEXIM2, TUBGCP6, ETFDH, ASCC1, TEKTL1, TSHR, GPBP1L1, LRRC8C, KCNJ8, BRD7, CHCHD1, EIF5A2, TCIRG1, DAND5, SPATA31G1, EML3,
MARVELD3, ZKSCAN2, RAB33A, PSMA5, CCDC28B, NREP, SP2, BLTP3B, LAYN, FRYL, PM20D1, LDAH, RAB44, LOC101929469, HOXA6, ACP6, CDR2L, BRD10, STX6, PRKRA, PHB1, C9orf50, DKK4, AKR1B1, LPCAT1,
INPP5J, ZFTRAF1, ZCCHC3, NPLOC4, ADPRM, UBE3C, AGMO, SEC24A, CKB, SUOX, SMARCD2, SLC25A39, SNX6, SNRPD3, BCAS3, ACTL6A, OR52B4, GRPEL2, CDHR3, STXBP3, SCGN, SERINC4, SKIC3, PRORP, COX6A1,
NUP133, TYMP, HDHD3, EYA3, SEPTIN2, BRPF3, STRBP, BICD1, PHKG2, CACNG7, PSMD5, STX11, CCNDBP1, ALPI, PEX13, NXPE3, HAUS2, LRRC66, PGAP3, LSP1, MPC1, SUSD3, ZNF420, N4BP3, ADAMTSL3,
FOXRED2, PTX4, OR13A1, ARID5A, PSTK, INHBB, LTC4S, GATA3, MTHFD1, DNAH6, METTL1, SRL, WDCP, CLUH, USP43, CRYZ, GTPBP8, RAF1, IHO1, KCNK15, BCL2L13, COL4A4, ZBTB7A, DDX1, PWWP2B,
RASA2, AGPAT3, DAP3, CEACAM19, ASAP1, FCN1, INTS11, CHFR, SH2D4B, S100A4, ZNF711, POLD4, EIF1B, RABGAP1, ASB13, YIPF1, RASSF6, ZFYVE9, NDUFB5, MAP3K4, PTP4A3, FMO3, NIPAL4, CCL13, CDK2AP2,
TRMT10A, RAB32, WDR20, WWP1, EGFL8, GGA3, SLFN12L, SYT15, ARID4B, B3GNT7, PIK3C2G, STARD5, FGF18, CALR3, STAT2, DIPK1B, ZNF354B, ST8SIA1, UGCG, ACBD4, MRPS10, GSTM2, WDTC1, COX5A, PATZ1,
MRPS28, GOLPH3, TTLL5, KLRG1, SALL4, GPR158, FRMPD4, KRT82, SNX19, TSC22D3, ZNF707, ZBTB4, NDUFA1, CC2D1B, GATAD1, BCLAF3, CEP164, SPEF1, KLC4, GPHA2, VAMP5, LSM1, XK, TMEM33, ODR4,
EBPL, DEPDC5, DPYSL2, CIMIP4, CRACR2B, TOB2, SPRY4, PIGG, SPSB1, CDKL1, ADRA1D, UBE2D3, NANOS3, WNK1, OR4N5, MROH1, MRPL16, POM121L2, ROS1, COLGALT2, SLAIN2, NFASC, NFE2L3, BDP1, IDUA,
PLCL1, NIPSNAP1, PSMB2, CCDC61, FGF6, FSIP2, CCNL1, TIMM21, TANGO6, GIMAP4, METTL26, NUS1, MVB12B, LSM10, FHOD3, NAA50, CERK, DIP2B, KLHL9, RORC, ATG3, SLC39A14, GADD45B, OR4M1, EOGT,
OOSP2, SLC25A37, SNTB2, CHODL, UBE2V2, PKN3, APBB2, SLC71A1, JCAD, C2orf81, PPL, UTP14A, NFKBIB, SMCO1, ZDHHC9, ZYX, DESI1, BICD2, DNHD1, FES, KIF13A, HIPK1, BAZ2A, NINJ2, TCP11L1,
HR, DGLUCY, VEPH1, FBXO27, RNF220, ITFG2, NUPR2, NUDT19, BPHL, GINS3, KLF3, ZNF169, RAB4B, CASTOR2, GSR, ZNF804B, DCDC1, PCID2, CHAF1B, HERC3, RECQL5, SNX13, CXCR3, COG5, MRGPRG,
TRAPPC11, MGME1, SELENOI, LPAR6, PMS2, RORA, UBE2U, COL27A1, NUDT18, SYNDIG1, GIPC2, CDC25B, COX4I1, CYP24A1, MYPOP, ATP5F1C, LOC152586, LMF1, APCS, CCDC126, COPRS, IMMP2L, NFATC2, BLTP3A, BPNT1,
ADPRH, AARD, SYNPO2L, TVP23B, FANCD2OS, SHOC1, ABCB4, KIFC3, ZNF496, HCAR2, PDCL3, OXA1L, C22orf23, KBTBD3, GALNT9, FBXO33, RFX6, SMC2, NME2, SCAND1, PPM1K, KLHDC8A, TNFSF14, SSU72, PPP1CB,
ENDOU, GLRX, TRMT112, SCRT2, MKRN3, TRMT61A, EPPIN, ZFHX4, HCN4, FAIM2, NUP54, LAMTOR2, KIAA0232, HVCN1, RNF166, REPS2, BEAN1, RXYLT1, TMEM74, TSGA13, TTLL10, CHML, POLH, H1-3, DTX3,
RPRD1B, SLC12A4, DACH2, B4GALT5, NTRK3, MIF, PKD1L2, TTC36, IGSF9B, CEBPG, CDH12, ST6GAL2, CCDC138, FANCC, DEXI, NUP98, SLC27A5, NAP1L4, FAF2, SLC22A23, CORO6, ARHGAP32, TLK1, RPS6KA1, CENPC,
BBS1, ANG, LCT, DCAF8, MOSPD2, ZSWIM5, SNAPIN, COX15, TEX264, TFDP2, TUFM, GPX4, SLC2A2, ZNF787, CEP126, SLC16A1, KCNJ11, TMEM171, SLC38A2, ITGAD, NAP1L3, FAM53C, MOCS3, HIP1R, SWSAP1,
SOS2, CDK5RAP2, KCTD14, MEN1, BATF2, OSTF1, BRSK2, CCDC191, ADIPOR2, CPNE1, SPTLC3, ANKS1A, AUH, SLC35C1, PIK3CA, PTCHD4, AMIGO1, STARD9, METRN, RMND5A

Set: superficial stratum of AHy
